Organism: Rattus norvegicus
Source: Rat Genome Database disease ontology annotations
Evidence codes: ISO sequence orthology

Genes annotated directly (1):
- Comt (catechol-O-methyltransferase): susceptibility, ISO PMID:21300128

Disease: bulimia nervosa
An eating disorder characterized by the restraining of food intake for a period of time followed by an over intake or binging period that results in feelings of guilt and low self-esteem.
Identifier: DOID:12129
Synonyms: BN; hyperorexia nervosa
Parent terms: is a eating disorder; is a Bulimia
